Gene list: SUMO E3 ligases SUMOylate target proteins
Species: Homo sapiens
Database: Harmonizome dataset Reactome Pathways 2024
Link: https://reactome.org/PathwayBrowser/#/R-HSA-3108232
Set type: pathway
Association: protein-pathway associations from curated pathways
Measurement: association by literature curation

Genes (170):
AAAS, AR, AURKA, AURKB, BIRC5, BLM, BMI1, BRCA1, CASP8AP2, CBX2, CBX4, CBX5, CBX8, CDCA8, CDKN2A, CETN2, CHD3, CREBBP, CTBP1, DAXX, DDX17, DDX5, DNMT1, DNMT3A, DNMT3B,
EID3, EIF2AK2, EP300, ESR1, FOXL2, H4C1, HDAC1, HDAC2, HDAC4, HDAC7, HERC2, HIC1, HIPK2, HNRNPC, HNRNPK, IKBKE, IKBKG, INCENP, ING2, L3MBTL2, MBD1, MDC1, MDM2, MITF, MRTFA,
MTA1, NCOA1, NCOA2, NCOR2, NDC1, NFKB2, NFKBIA, NOP58, NPM1, NR1H2, NR1H3, NR1H4, NR1I2, NR2C1, NR3C1, NR3C2, NR4A2, NR5A1, NR5A2, NRIP1, NSMCE1, NSMCE2, NSMCE3, NSMCE4A, NUP107,
NUP133, NUP153, NUP155, NUP160, NUP188, NUP205, NUP210, NUP214, NUP35, NUP37, NUP42, NUP43, NUP50, NUP54, NUP58, NUP62, NUP85, NUP88, NUP93, NUP98, PARK7, PARP1, PCGF2, PCNA, PGR,
PHC1, PHC2, PHC3, PIAS1, PIAS2, PIAS3, PIAS4, PML, POM121, POM121C, PPARA, PPARG, PPARGC1A, RAD21, RAD52, RAE1, RANBP2, RANGAP1, RARA, RELA, RING1, RNF168, RNF2, RORA, RPA1,
RXRA, SAFB, SATB1, SATB2, SCMH1, SEC13, SEH1L, SIN3A, SMC1A, SMC3, SMC5, SMC6, SP100, SP3, STAG1, STAG2, SUMO1, SUMO2, SUMO3, SUZ12, TDG, TFAP2A, TFAP2B, TFAP2C, THRA,
THRB, TOP1, TOP2A, TOP2B, TOPORS, TP53, TP53BP1, TPR, TRIM27, TRIM28, UBE2I, UHRF2, VDR, VHL, WRN, XPC, XRCC4, ZBED1, ZBTB35, ZNF350
